Set: KLK3
Species: Homo sapiens
Database: Harmonizome dataset Pathway Commons Protein-Protein Interactions
Description: kallikrein-related peptidase 3. Kallikreins are a subgroup of serine proteases having diverse physiological functions. Growing evidence suggests that many kallikreins are implicated in carcinogenesis and some have potential as novel cancer and other disease biomarkers. This gene is one of the fifteen kallikrein subfamily members located in a cluster on chromosome 19. Its protein product is a protease present in seminal plasma. It is thought to function normally in the liquefaction of seminal coagulum, presumably by hydrolysis of the high molecular mass seminal vesicle protein. Serum level of this protein, called PSA in the clinical setting, is useful in the diagnosis and monitoring of prostatic carcinoma. Alternate splicing of this gene generates several transcript variants encoding different isoforms. [provided by RefSeq, Jul 2008] (NCBI Entrez Gene Database, 354)
Link: http://www.ncbi.nlm.nih.gov/gene/354
Set type: interacting protein
Association: protein-protein associations from low-throughput or high-throughput protein-protein interaction data
Measurement: association by data aggregation

Genes (170):
PAPPA, TTR, SLA2, AOAH, TRAPPC11, TIAM1, PCED1B, IGFBP3, PF4V1, SLC25A13, PDZRN4, APOA1, KIAA0232, RNF6, KRT10, CAMTA1, CDH12, RFX7, HBA2, SERPINA5, CHKB, QTRT2, AP4E1, CLCA2, TNS3,
PPBP, SAA4, ITGA2, HP, PDE4B, RTKN2, POLR2A, SLPI, SLC48A1, IGLL1, SEMG1, IGKC, CRB1, PNMA2, PALB2, MYL4, PEG3, LDB3, CFH, ZNF232, GRAP2, SERPIND1, CLU, ATM, CTR9,
AHSG, PLAG1, TTPAL, APOC1, CACNA1I, RESF1, PCDH1, ELN, NUP214, CST3, PDPK1, ARMC2, CABLES1, GCN1, ITGB5, AP1M1, RLF, DGKG, FN1, APOE, OR2T6, GJC2, SLC9A8, CDC45, DICER1,
GSN, SORBS3, A2M, KRT6A, IGHG1, CP, ADRA1B, IGFALS, IGDCC4, SPAST, PRSS3, FASN, LTBP4, PZP, FGA, KRT16, F7, SLC6A9, TLN2, CDCP1, LAT, SGO2, SLC1A5, SCAF1, IGHG2,
PTHLH, GFAP, THRAP3, CFD, MYLK3, SERPING1, SERPINA1, ZNF292, NCOA3, SH3BP5, DDB1, EXOC6, DCD, SERPINA3, MIA2, TSC22D1, SACS, GABBR1, KRT9, HPX, ITIH1, PLG, NPHS1, CEP44, RYR2,
SETX, APOA2, GARIN5B, IGLC1, ALB, CNOT1, ICAM4, PLA2G4F, TTN, KRT5, APOA4, RANBP2, KRT14, SETDB2, TGM4, SPATA31A7, SCN5A, NLRC4, IGF1, AR, SEMG2, CROT, PHC3, KRT7, AGA,
OBSL1, KCNMA1, JARID2, KRT6B, OR3A2, F2, APOC3, KRT13, DMD, FGFR1, AMPD3, CFB, EPOR, IGF2, KRT1, APOC2, DERL1, OR8D2, RANBP3, ST13
